Organism: Xenopus tropicalis
Source: Alliance of Genome Resources disease annotations
Evidence codes: IEA electronic annotation

Associated genes (1):
- tbl1x (transducin beta like 1 X-linked): implicated via orthology, IEA based on TBL1X (Hsa)

Disease: congenital nongoitrous hypothyroidism 8
A congenital hypothyroidism characterized by relatively mild central hypothyroidism that has material basis in heterozygous or hemizygous mutation in the TBL1X gene on chromosome Xp22.3-p22.2.
Identifier: DOID:0111837
Synonyms: CHNG8; TBL1X-related condition
Parent terms: is a autosomal dominant disease; is a Congenital Nongoitrous Hypothyroidism
